Organism: Homo sapiens
Source: Enrichr library Orphanet Augmented 2021
Set type: genes associated with a disease
Resource: http://www.orphadata.org/

Genes (101):
- LRP1 (LDL receptor related protein 1)
- CLCN7 (Cl-/H+ antiporter 7)
- YIPF3 (Yip1 domain family member 3)
- NAGK (N-acetylglucosamine kinase)
- LAMP2 (lysosome associated membrane protein 2)
- TOM1 (target of myb1 membrane trafficking protein)
- SCPEP1 (serine carboxypeptidase 1)
- ARHGEF10L (Rho guanine nucleotide exchange factor 10 like)
- GABARAP (GABA type A receptor-associated protein)
- HEXA (hexosaminidase subunit alpha)
- ARAP1 (ArfGAP with RhoGAP domain, ankyrin repeat and PH domain 1)
- IFNGR2 (interferon gamma receptor 2)
- RNF130 (ring finger protein 130)
- ATP6V0D1 (ATPase H+ transporting V0 subunit d1)
- NAGA (alpha-N-acetylgalactosaminidase)
- CTSA (cathepsin A)
- ATP6V1B2 (ATPase H+ transporting V1 subunit B2)
- TRPC4AP (transient receptor potential cation channel subfamily C member 4 associated protein)
- ZYX (zyxin)
- ACP2 (acid phosphatase 2, lysosomal)
- SQSTM1 (sequestosome 1)
- PTTG1IP (PTTG1 interacting protein)
- TNFRSF1A (TNF receptor superfamily member 1A)
- LRPAP1 (LDL receptor related protein associated protein 1)
- RALB (RAS like proto-oncogene B)
- SMPD1 (sphingomyelin phosphodiesterase 1)
- HEXB (hexosaminidase subunit beta)
- PLD3 (phospholipase D family member 3)
- TMEM127 (transmembrane protein 127)
- OS9 (OS9 endoplasmic reticulum lectin)
- TFE3 (transcription factor binding to IGHM enhancer 3)
- ASAH1 (N-acylsphingosine amidohydrolase 1)
- PHC2 (polyhomeotic homolog 2)
- TK2 (thymidine kinase 2)
- PNPLA6 (patatin like domain 6, lysophospholipase)
- WBP1L (WW domain binding protein 1 like)
- FCGRT (Fc gamma receptor and transporter)
- NAPA (NSF attachment protein alpha)
- NUCB1 (nucleobindin 1)
- BRI3 (brain protein I3)
- IL13RA1 (interleukin 13 receptor subunit alpha 1)
- ITM2B (integral membrane protein 2B)
- MGAT1 (alpha-1,3-mannosyl-glycoprotein 2-beta-N-acetylglucosaminyltransferase)
- FKBP15 (FKBP prolyl isomerase family member 15)
- SLC43A2 (solute carrier family 43 member 2)
- APLP2 (amyloid beta precursor like protein 2)
- CST3 (cystatin C)
- SIRPA (signal regulatory protein alpha)
- GNPTG (N-acetylglucosamine-1-phosphate transferase subunit gamma)
- GLB1 (galactosidase beta 1)
- GRINA (glutamate ionotropic receptor NMDA type subunit associated protein 1)
- PLEKHM2 (pleckstrin homology and RUN domain containing M2)
- ZMYND15 (zinc finger MYND-type containing 15)
- TMEM219 (transmembrane protein 219)
- MAFB (MAF bZIP transcription factor B)
- APMAP (adipocyte plasma membrane associated protein)
- ATP6AP2 (ATPase H+ transporting accessory protein 2)
- CYP27A1 (cytochrome P450 family 27 subfamily A member 1)
- PSEN1 (presenilin 1)
- TGOLN2 (trans-golgi network protein 2)
- GNS (glucosamine (N-acetyl)-6-sulfatase)
- TCN2 (transcobalamin 2)
- MCOLN1 (mucolipin TRP cation channel 1)
- GSN (gelsolin)
- ATOSB (atos homolog B)
- ARHGEF40 (Rho guanine nucleotide exchange factor 40)
- TMBIM6 (transmembrane BAX inhibitor motif containing 6)
- MAN2B1 (mannosidase alpha class 2B member 1)
- PLEKHO2 (pleckstrin homology domain containing O2)
- GRN (granulin precursor)
- PSAP (prosaposin)
- LRP10 (LDL receptor related protein 10)
- ATP6AP1 (ATPase H+ transporting accessory protein 1)
- ATP6V0B (ATPase H+ transporting V0 subunit b)
- SDCBP (syndecan binding protein)
- CTSB (cathepsin B)
- MAN2B2 (mannosidase alpha class 2B member 2)
- GASK1B (golgi associated kinase 1B)
- CTSD (cathepsin D)
- ARSA (arylsulfatase A)
- UBC (ubiquitin C)
- PRCP (prolylcarboxypeptidase)
- LAMP1 (lysosome associated membrane protein 1)
- HS1BP3 (HCLS1 binding protein 3)
- GBA1 (glucosylceramidase beta 1)
- CD14 (CD14 molecule)
- RETREG2 (reticulophagy regulator family member 2)
- CD68 (CD68 molecule)
- FTL (ferritin light chain)
- RASSF4 (Ras association domain family member 4)
- CD63 (CD63 molecule)
- SLC31A2 (solute carrier family 31 member 2)
- GAA (alpha glucosidase)
- GNAI2 (G protein subunit alpha i2)
- FTH1 (ferritin heavy chain 1)
- VAMP3 (vesicle associated membrane protein 3)
- GPR108 (G protein-coupled receptor 108)
- NPC2 (NPC intracellular cholesterol transporter 2)
- RNASEK (ribonuclease K)
- NCSTN (nicastrin)
- TPP1 (tripeptidyl peptidase 1)

Gene list: Encephalopathy due to prosaposin deficiency ORPHA:139406
